# sensitive to itraconazole (part 1 of 2)

Organism: Schizosaccharomyces pombe
Source: PomBase single-locus phenotype annotations

A phenotype observed in the vegetative growth phase of the life cycle in which cells show increased sensitivity to itraconazole. Cells stop growing (and may die) at a concentration of itraconazole that allows wild type cells to grow.

Genes whose perturbation gives this phenotype (644):
- abo1: abo1delta (deletion, cell growth assay) PMID:37787768
- abp2: abp2delta (deletion, cell growth assay) PMID:37787768
- ace2: ace2delta (deletion, cell growth assay) PMID:37787768
- ade10: ade10delta (deletion, cell growth assay) PMID:37787768
- ade2: ade2delta (deletion, cell growth assay) PMID:37787768
- ade3: ade3delta (deletion, cell growth assay) PMID:37787768
- ade5: ade5delta (deletion, cell growth assay) PMID:37787768
- agl1: agl1delta (deletion, cell growth assay) PMID:37787768
- ago1: ago1delta (deletion, cell growth assay) PMID:37787768
- aha1: aha1delta (deletion, cell growth assay) PMID:37787768
- aim22: aim22delta (deletion, cell growth assay) PMID:37787768
- aim41: aim41delta (deletion, cell growth assay) PMID:37787768
- air1: air1delta (deletion, cell growth assay) PMID:37787768
- alg12: alg12delta (deletion, cell growth assay) PMID:37787768
- alg3: alg3delta (deletion, cell growth assay) PMID:37787768
- alg5: alg5delta (deletion, cell growth assay) PMID:37787768
- alg6: alg6delta (deletion, cell growth assay) PMID:37787768
- alg8: alg8delta (deletion, cell growth assay) PMID:37787768
- alg9: alg9delta (deletion, cell growth assay) PMID:37787768
- alp31: alp31delta (deletion, cell growth assay) PMID:37787768
- alp7: alp7delta (deletion, cell growth assay) PMID:37787768
- aly2: aly2delta (deletion, cell growth assay) PMID:37787768
- apl2: apl2delta (deletion, cell growth assay) PMID:37787768
- apm4: apm4delta (deletion, cell growth assay) PMID:37787768
- arb2: arb2delta (deletion, cell growth assay) PMID:37787768
- arf6: arf6delta (deletion, cell growth assay) PMID:37787768
- arg1: arg1delta (deletion, cell growth assay) PMID:37787768
- arg11: arg11delta (deletion, cell growth assay) PMID:37787768
- arg6: arg6delta (deletion, cell growth assay) PMID:37787768
- arp6: arp6delta (deletion, cell growth assay) PMID:37787768
- asc1 (methionyl and glutamyl-tRNA synthetase cofactor): asc1delta (deletion, cell growth assay) PMID:37787768
- ase1: ase1delta (deletion, cell growth assay) PMID:37787768
- asp1: asp1delta (deletion, cell growth assay) PMID:37787768
- atd1: atd1delta (deletion, cell growth assay) PMID:37787768
- atf1: atf1delta (deletion, cell growth assay) PMID:37787768
- atg1: atg1delta (deletion, cell growth assay) PMID:37787768
- atg101: atg101delta (deletion, cell growth assay) PMID:37787768
- atg16: atg16delta (deletion, cell growth assay) PMID:37787768
- atg1803: atg1803delta (deletion, cell growth assay) PMID:37787768
- atg20: atg20delta (deletion, cell growth assay) PMID:37787768
- atg24: atg24delta (deletion, cell growth assay) PMID:37787768
- atg3: atg3delta (deletion, cell growth assay) PMID:37787768
- atp10: atp10delta (deletion, cell growth assay) PMID:37787768
- atp16: atp16delta (deletion, cell growth assay) PMID:37787768
- atp19: atp19delta (deletion, cell growth assay) PMID:37787768
- atp23: atp23delta (deletion, cell growth assay) PMID:37787768
- atp25: atp25delta (deletion, cell growth assay) PMID:37787768
- atp7: atp7delta (deletion, cell growth assay) PMID:37787768
- bcs1: bcs1delta (deletion, cell growth assay) PMID:37787768
- bdc1: bdc1delta (deletion, cell growth assay) PMID:37787768
- blt1: blt1delta (deletion, cell growth assay) PMID:37787768
- bsd1: bsd1delta (deletion, cell growth assay) PMID:37787768
- bud20: bud20delta (deletion, cell growth assay) PMID:37787768
- caa1: caa1delta (deletion, cell growth assay) PMID:37787768
- cao2: cao2delta (deletion, cell growth assay) PMID:37787768
- cbf11: cbf11delta (deletion, cell growth assay) PMID:37787768
- cdt2: cdt2delta (deletion, cell growth assay) PMID:37787768
- cgs2: cgs2delta (deletion, cell growth assay) PMID:37787768
- cho2: cho2delta (deletion, cell growth assay) PMID:37787768
- cid11: cid11delta (deletion, cell growth assay) PMID:37787768
- cid14: cid14delta (deletion, cell growth assay) PMID:37787768
- ckb1 (CK2 family regulatory subunit Ckb1): ckb1delta (deletion, cell growth assay) PMID:37787768
- clp1: clp1delta (deletion, cell growth assay) PMID:37787768
- coa2: coa2delta (deletion, cell growth assay) PMID:37787768
- coa3: coa3delta (deletion, cell growth assay) PMID:37787768
- coa5: coa5delta (deletion, cell growth assay) PMID:37787768
- coq11: coq11delta (deletion, cell growth assay) PMID:37787768
- coq4: coq4delta (deletion, cell growth assay) PMID:37787768
- coq5: coq5delta (deletion, cell growth assay) PMID:37787768
- coq7: coq7delta (deletion, cell growth assay) PMID:37787768
- coq8: coq8delta (deletion, cell growth assay) PMID:37787768
- coq9: coq9delta (deletion, cell growth assay) PMID:37787768
- cor1: cor1delta (deletion, cell growth assay) PMID:37787768
- cox13: cox13delta (deletion, cell growth assay) PMID:37787768
- cox16: cox16delta (deletion, cell growth assay) PMID:37787768
- cox17: cox17delta (deletion, cell growth assay) PMID:37787768
- cox20 (respiratory chain complex IV assembly protein Cox20): cox20delta (deletion, cell growth assay) PMID:37787768
- cox4: cox4delta (deletion, cell growth assay) PMID:37787768
- cox5: cox5delta (deletion, cell growth assay) PMID:37787768
- cox9 (cytochrome c oxidase subunit VIIa): cox9delta (deletion, cell growth assay) PMID:37787768
- crb2: crb2delta (deletion, cell growth assay) PMID:37787768
- csc4: csc4delta (deletion, cell growth assay) PMID:37787768
- csi1: csi1delta (deletion, cell growth assay) PMID:37787768
- csm1: csm1delta (deletion, cell growth assay) PMID:37787768
- csn2 (COP9/signalosome complex subunit Csn2): csn2delta (deletion, cell growth assay) PMID:37787768
- ctl1 (choline transmembrane transporter family protein): ctl1delta (deletion, cell growth assay) PMID:37787768
- ctr4: ctr4delta (deletion, cell growth assay) PMID:37787768
- ctr6 (Cu transporter Ctr6): ctr6delta (deletion, cell growth assay) PMID:37787768
- cul4: cul4delta (deletion, cell growth assay) PMID:37787768
- cwf29: cwf29delta (deletion, cell growth assay) PMID:37787768
- cyb502: cyb502delta (deletion, cell growth assay) PMID:37787768
- cys11: cys11delta (deletion, cell growth assay) PMID:37787768
- cys2: cys2delta (deletion, cell growth assay) PMID:37787768
- dap1: dap1delta (deletion, cell growth assay) PMID:17276356
- dbl2: dbl2delta (deletion, cell growth assay) PMID:37787768
- dbl3: dbl3delta (deletion, cell growth assay) PMID:37787768
- dbl6: dbl6delta (deletion, cell growth assay) PMID:37787768
- dbp7: dbp7delta (deletion, cell growth assay) PMID:37787768
- dcd1: dcd1delta (deletion, cell growth assay) PMID:37787768
- dcn1: dcn1delta (deletion, cell growth assay) PMID:37787768
- ddb1: ddb1delta (deletion, cell growth assay) PMID:37787768
- deg1: deg1delta (deletion, cell growth assay) PMID:37787768
- dep1: dep1delta (deletion, cell growth assay) PMID:37787768
- dfg501: dfg501delta (deletion, cell growth assay) PMID:37787768
- dhm1: dhm1delta (deletion, cell growth assay) PMID:37787768
- dhm2: dhm2delta (deletion, cell growth assay) PMID:37787768
- dia4: dia4delta (deletion, cell growth assay) PMID:37787768
- did4: did4delta (deletion, cell growth assay) PMID:37787768
- dip1: dip1delta (deletion, cell growth assay) PMID:37787768
- dip5: dip5delta (deletion, cell growth assay) PMID:37787768
- dis32: dis32delta (deletion, cell growth assay) PMID:37787768
- dnf2: dnf2delta (deletion, cell growth assay) PMID:37787768
- dnt1: dnt1delta (deletion, cell growth assay) PMID:37787768
- dom34: dom34delta (deletion, cell growth assay) PMID:37787768
- dpc13: dpc13delta (deletion, cell growth assay) PMID:37787768
- dph3: dph3delta (deletion, cell growth assay) PMID:37787768
- dsc1: dsc1delta (deletion, cell growth assay) PMID:37787768
- dsc3: dsc3delta (deletion, cell growth assay) PMID:37787768
- dsc4: dsc4delta (deletion, cell growth assay) PMID:37787768
- duc2 (protein duc2): duc2delta (deletion, cell growth assay) PMID:37787768
- eaf7: eaf7delta (deletion, cell growth assay) PMID:37787768
- eap1: eap1delta (deletion, cell growth assay) PMID:37787768
- eca39: eca39delta (deletion, cell growth assay) PMID:37787768
- ecl3: ecl3delta (deletion, cell growth assay) PMID:37787768
- ecm33: ecm33delta (deletion, cell growth assay) PMID:37787768
- efc25: efc25delta (deletion, cell growth assay) PMID:37787768
- efr3: efr3delta (deletion, cell growth assay) PMID:37787768
- elf1: elf1delta (deletion, cell growth assay) PMID:37787768
- elg1: elg1delta (deletion, cell growth assay) PMID:37787768
- ell1: ell1delta (deletion, cell growth assay) PMID:37787768
- elp3: elp3delta (deletion, cell growth assay) PMID:37787768
- elp5: elp5delta (deletion, cell growth assay) PMID:37787768
- emc1: emc1delta (deletion, cell growth assay) PMID:37787768
- eme1: eme1delta (deletion, cell growth assay) PMID:37787768
- emi5 (succinate dehydrogenase subunit Emi5): sdh5delta (deletion, cell growth assay) PMID:37787768
- eng1: eng1delta (deletion, cell growth assay) PMID:37787768
- ept1: ept1delta (deletion, cell growth assay) PMID:37787768
- erd2: erd2delta (deletion, cell growth assay) PMID:37787768
- erg28: erg28delta (deletion, cell growth assay) PMID:37787768
- erg5: erg5delta (deletion, cell growth assay) PMID:37787768
- erp2: erp2delta (deletion, cell growth assay) PMID:37787768
- erp5: erp5delta (deletion, cell growth assay) PMID:37787768
- erv29: erv29delta (deletion, cell growth assay) PMID:37787768
- etr1 (enoyl-acyl-carrier-protein reductase etr1): etr1delta (deletion, cell growth assay) PMID:37787768
- exo1: exo1delta (deletion, cell growth assay) PMID:37787768
- exo70: exo70delta (deletion, cell growth assay) PMID:37787768
- fex2: fex2delta (deletion, cell growth assay) PMID:37787768
- fhn1: fhn1delta (deletion, cell growth assay) PMID:37787768
- fis1 (protein Fis1): fis1delta (deletion, cell growth assay) PMID:37787768
- flx1: flx1delta (deletion, cell growth assay) PMID:37787768
- fmc1: fmc1delta (deletion, cell growth assay) PMID:37787768
- fpb26: fbp26delta (deletion, cell growth assay) PMID:37787768
- fra3: fra3delta (deletion, cell growth assay) PMID:37787768
- fsf1: fsf1delta (deletion, cell growth assay) PMID:37787768
- fsh2: fsh2delta (deletion, cell growth assay) PMID:37787768
- ftm4 (transmembrane helix domain-containing protein): ftm4delta (deletion, cell growth assay) PMID:37787768
- gap1: gap1delta (deletion, cell growth assay) PMID:37787768
- gar2 (nucleolin): gar2delta (deletion, cell growth assay) PMID:37787768
- gcs1: gcs1delta (deletion, cell growth assay) PMID:37787768
- gef3: gef3delta (deletion, cell growth assay) PMID:37787768
- gem1: gem1delta (deletion, cell growth assay) PMID:37787768
- get3: get3delta (deletion, cell growth assay) PMID:37787768
- get4: get4delta (deletion, cell growth assay) PMID:37787768
- ght8: ght8delta (deletion, cell growth assay) PMID:37787768
- gma12: gma12delta (deletion, cell growth assay) PMID:37787768
- gmh4: gmh4delta (deletion, cell growth assay) PMID:37787768
- gmh5: gmh5delta (deletion, cell growth assay) PMID:37787768
- gon7: gon7delta (deletion, cell growth assay) PMID:37787768
- gor2: gor2delta (deletion, cell growth assay) PMID:37787768
- gpa1: gpa1delta (deletion, cell growth assay) PMID:37787768
- gpd2: gpd2delta (deletion, cell growth assay) PMID:37787768
- gpl1: gpl1delta (deletion, cell growth assay) PMID:37787768
- gpp74: gpp74delta (deletion, cell growth assay) PMID:37787768
- grn1: grn1delta (deletion, cell growth assay) PMID:37787768
- gsf2: gsf2delta (deletion, cell growth assay) PMID:37787768
- gsk31 (serine/threonine protein kinase Gsk31): gsk31delta (deletion, cell growth assay) PMID:37787768
- gst2: gst2delta (deletion, cell growth assay) PMID:37787768
- gyp1: gyp1delta (deletion, cell growth assay) PMID:37787768
- gyp10: gyp10delta (deletion, cell growth assay) PMID:37787768
- gyp2: gyp2delta (deletion, cell growth assay) PMID:37787768
- hgh1 (protein hgh1): hgh1delta (deletion, cell growth assay) PMID:37787768
- hip1: hip1delta (deletion, cell growth assay) PMID:37787768
- his1: his1delta (deletion, cell growth assay) PMID:37787768
- his2: his2delta (deletion, cell growth assay) PMID:37787768
- his3: his3delta (deletion, cell growth assay) PMID:37787768
- his5: his5delta (deletion, cell growth assay) PMID:37787768
- hit1: hit1delta (deletion, cell growth assay) PMID:37787768
- hmt2: hmt2delta (deletion, cell growth assay) PMID:37787768
- hob1: hob1delta (deletion, cell growth assay) PMID:37787768
- hob3: hob3delta (deletion, cell growth assay) PMID:37787768
- hpz2: hpz2delta (deletion, cell growth assay) PMID:37787768
- hrd1 (synviolin family ubiquitin-protein ligase Hrd1): hrd1delta (deletion, cell growth assay) PMID:37787768
- hrp3: hrp3delta (deletion, cell growth assay) PMID:37787768
- hsp20: hsp20delta (deletion, cell growth assay) PMID:37787768
- hsp3101: hsp3101delta (deletion, cell growth assay) PMID:37787768
- hus5: hus5delta (deletion, cell growth assay) PMID:37787768
- idh1: idh1delta (deletion, cell growth assay) PMID:37787768
- idn1 (gluconokinase): idn1delta (deletion, cell growth assay) PMID:37787768
- ilv3 (dihydroxy-acid dehydratase): ilv3delta (deletion, cell growth assay) PMID:37787768
- imp1: imp1delta (deletion, cell growth assay) PMID:37787768
- imt1 (inositol phosphorylceramide mannosyltransferase activity Imt1): imt1delta (deletion, cell growth assay) PMID:37787768
- inh1: inh1delta (deletion, cell growth assay) PMID:37787768
- inp53: inp53delta (deletion, cell growth assay) PMID:37787768
- ipk1: ipk1delta (deletion, cell growth assay) PMID:37787768
- irc6: irc6delta (deletion, cell growth assay) PMID:37787768
- ish1: ish1delta (deletion, cell growth assay) PMID:37787768
- isp3: isp3delta (deletion, cell growth assay) PMID:37787768
- itr1: itr1delta (deletion, cell growth assay) PMID:37787768
- ivn1: ivn1delta (deletion, cell growth assay) PMID:37787768
- jac1: jac1delta (deletion, cell growth assay) PMID:37787768
- kgd2: kgd2delta (deletion, cell growth assay) PMID:37787768
- kha1: kha1delta (deletion, cell growth assay) PMID:37787768
- knk1: knk1delta (deletion, cell growth assay) PMID:37787768
- kri1: kri1delta (deletion, cell growth assay) PMID:37787768
- ksp1: ksp1delta (deletion, cell growth assay) PMID:37787768
- kti12: kti12delta (deletion, cell growth assay) PMID:37787768
- lac1: lac1delta (deletion, cell growth assay) PMID:37787768
- leu3: leu3delta (deletion, cell growth assay) PMID:37787768
- leu5 (coenzyme A transporter): leu5delta (deletion, cell growth assay) PMID:37787768
- lip2: lip2delta (deletion, cell growth assay) PMID:37787768
- liz1: liz1delta (deletion, cell growth assay) PMID:37787768
- loz1 (zf-C2H2 type transcription factor): loz1delta (deletion, cell growth assay) PMID:37787768
- lys1 (aminoadipate-semialdehyde dehydrogenase): lys1delta (deletion, cell growth assay) PMID:37787768
- lys12 (homoisocitrate dehydrogenase Lys12): lys12delta (deletion, cell growth assay) PMID:37787768
- lys2 (homoaconitate hydratase Lys2): lys2delta (deletion, cell growth assay) PMID:37787768
- lys3: lys3delta (deletion, cell growth assay) PMID:37787768
- maa1: maa1delta (deletion, cell growth assay) PMID:37787768
- mag2: mag2delta (deletion, cell growth assay) PMID:37787768
- mal1: mal1delta (deletion, cell growth assay) PMID:37787768
- mam3: mam3delta (deletion, cell growth assay) PMID:37787768
- mat3-Mi: mat3-Midelta (deletion, cell growth assay) PMID:37787768
- mbx1: mbx1delta (deletion, cell growth assay) PMID:37787768
- mcp6: mcp6delta (deletion, cell growth assay) PMID:37787768
- mcs4: mcs4delta (deletion, cell growth assay) PMID:37787768
- med1 (mediator complex subunit Med1): med1delta (deletion, cell growth assay) PMID:37787768
- med18: med18delta (deletion, cell growth assay) PMID:37787768
- med6: med6delta (deletion, cell growth assay) PMID:37787768
- mei3: mei3delta (deletion, cell growth assay) PMID:37787768
- mek1: mek1delta (deletion, cell growth assay) PMID:37787768
- met10: met10delta (deletion, cell growth assay) PMID:37787768
- met11: met11delta (deletion, cell growth assay) PMID:37787768
- met3: met3delta (deletion, cell growth assay) PMID:37787768
- met6: met6delta (deletion, cell growth assay) PMID:37787768
- met8: met8delta (deletion, cell growth assay) PMID:37787768
- meu23: meu23delta (deletion, cell growth assay) PMID:37787768
- meu29: meu29delta (deletion, cell growth assay) PMID:37787768
- meu34: meu34delta (deletion, cell growth assay) PMID:37787768
- meu7: meu7delta (deletion, cell growth assay) PMID:37787768
- mex67 (nucleoporin Mex67): mex67delta (deletion, cell growth assay) PMID:37787768
- mga2: mga2delta (deletion, cell growth assay) PMID:37787768
- mgr2: mgr2delta (deletion, cell growth assay) PMID:37787768
- mhf1: mhf1delta (deletion, cell growth assay) PMID:37787768
- mid1: mid1delta (deletion, cell growth assay) PMID:37787768
- mim1: mim1delta (deletion, cell growth assay) PMID:37787768
- mkh1: mkh1delta (deletion, cell growth assay) PMID:37787768
- mmf2: mmf2delta (deletion, cell growth assay) PMID:37787768
- mms1: mms1delta (deletion, cell growth assay) PMID:37787768
- mms2: mms2delta (deletion, cell growth assay) PMID:37787768
- mni1 (protein mni1): mni1delta (deletion, cell growth assay) PMID:37787768
- moa1: moa1delta (deletion, cell growth assay) PMID:37787768
- mod5: mod5delta (deletion, cell growth assay) PMID:37787768
- mot2: mot2delta (deletion, cell growth assay) PMID:37787768
- mpa1: mpa1delta (deletion, cell growth assay) PMID:37787768
- mpc2: mpc2delta (deletion, cell growth assay) PMID:37787768
- mpf1: mpf1delta (deletion, cell growth assay) PMID:37787768
- mpg2: mpg2delta (deletion, cell growth assay) PMID:37787768
- mre11: mre11delta (deletion, cell growth assay) PMID:37787768
- mrpl50: mrpl50delta (deletion, cell growth assay) PMID:37787768
- msd1: msd1delta (deletion, cell growth assay) PMID:37787768
- msh1: msh1delta (deletion, cell growth assay) PMID:37787768
- msn5: msn5delta (deletion, cell growth assay) PMID:37787768
- mss116: mss116delta (deletion, cell growth assay) PMID:37787768
- mto1: mto1delta (deletion, cell growth assay) PMID:37787768
- mtq2: mtq2delta (deletion, cell growth assay) PMID:37787768
- mtx1: mtx1delta (deletion, cell growth assay) PMID:37787768
- mug15 (protein mug15): mug15delta (deletion, cell growth assay) PMID:37787768
- mug150: mug150delta (deletion, cell growth assay) PMID:37787768
- mug57: mug57delta (deletion, cell growth assay) PMID:37787768
- mug62: mug62delta (deletion, cell growth assay) PMID:37787768
- mug65: spo73delta (deletion, cell growth assay) PMID:37787768
- mug68: mug68delta (deletion, cell growth assay) PMID:37787768
- mug8: mug8delta (deletion, cell growth assay) PMID:37787768
- mug98: mug98delta (deletion, cell growth assay) PMID:37787768
- mus7 (DNA repair protein Mus7/Mms22): mus7delta (deletion, cell growth assay) PMID:37787768
- mus81: mus81delta (deletion, cell growth assay) PMID:37787768
- myo1: myo1delta (deletion, cell growth assay) PMID:37787768
- myo52: myo52delta (deletion, cell growth assay) PMID:37787768
- myp2: myp2delta (deletion, cell growth assay) PMID:37787768
- nab3: nab3delta (deletion, cell growth assay) PMID:37787768
- nap1: nap1delta (deletion, cell growth assay) PMID:37787768
- nas2: nas2delta (deletion, cell growth assay) PMID:37787768
- nat2: nat2delta (deletion, cell growth assay) PMID:37787768
- nbl1: nbl1delta (deletion, cell growth assay) PMID:37787768
- nbr1: nbr1delta (deletion, cell growth assay) PMID:37787768
- nce103: nce103delta (deletion, cell growth assay) PMID:37787768
- ncs1: ncs1delta (deletion, cell growth assay) PMID:37787768
- nmd5: nmd5delta (deletion, cell growth assay) PMID:37787768
- npp106: npp106delta (deletion, cell growth assay) PMID:37787768
- nrk1: nrk1delta (deletion, cell growth assay) PMID:37787768
- nrm1: nrm1delta (deletion, cell growth assay) PMID:37787768
- nro1: nro1delta (deletion, cell growth assay) PMID:37787768
- nse5: nse5delta (deletion, cell growth assay) PMID:37787768
- nup132: nup132delta (deletion, cell growth assay) PMID:37787768
- nup37: nup37delta (deletion, cell growth assay) PMID:37787768
- nup60: nup60delta (deletion, cell growth assay) PMID:37787768
- nus1: nus1delta (deletion, cell growth assay) PMID:37787768
- oca8: oca8delta (deletion, cell growth assay) PMID:37787768
- ogm1: ogm1delta (deletion, cell growth assay) PMID:37787768
- ogm4: ogm4delta (deletion, cell growth assay) PMID:37787768
- omh6: omh6delta (deletion, cell growth assay) PMID:37787768
- otg1: otg1delta (deletion, cell growth assay) PMID:37787768
- pac3: pac3delta (deletion, cell growth assay) PMID:37787768
- pac4: pac4delta (deletion, cell growth assay) PMID:37787768
- pan3: pan3delta (deletion, cell growth assay) PMID:37787768
- pan6: pan6delta (deletion, cell growth assay) PMID:37787768
- par2: par2delta (deletion, cell growth assay) PMID:37787768
- pas1: pas1delta (deletion, cell growth assay) PMID:37787768
- pcc1: pcc1delta (deletion, cell growth assay) PMID:37787768
- pcl1: pcl1delta (deletion, cell growth assay) PMID:37787768
- pdc201: pdc201delta (deletion, cell growth assay) PMID:37787768
- pdr16: pdr16delta (deletion, cell growth assay) PMID:37787768
- pef1: pef1delta (deletion, cell growth assay) PMID:37787768
- pek1: pek1delta (deletion, cell growth assay) PMID:37787768
- pep3: pep3delta (deletion, cell growth assay) PMID:37787768
- pet117: pet117delta (deletion, cell growth assay) PMID:37787768
- pet127: pet127delta (deletion, cell growth assay) PMID:37787768
- pex1: pex1delta (deletion, cell growth assay) PMID:37787768
- pex13: pex13delta (deletion, cell growth assay) PMID:37787768
- pex19: pex19delta (deletion, cell growth assay) PMID:37787768
- pfl8: pfl8delta (deletion, cell growth assay) PMID:37787768
- pho84: pho84delta (deletion, cell growth assay) PMID:37787768
- pho841: pho841delta (deletion, cell growth assay) PMID:37787768
- php3: php3delta (deletion, cell growth assay) PMID:37787768
- pik3: pik3delta (deletion, cell growth assay) PMID:37787768
- pmk1: pmk1delta (deletion, cell growth assay) PMID:37787768
- pmp3: pmp3delta (deletion, cell growth assay) PMID:37787768
- pms1: pms1delta (deletion, cell growth assay) PMID:37787768

Identifier: FYPO:0009071
Synonyms: hypersensitive to itraconazole; sensitive to itraconazole during vegetative growth
Parent terms: is a increased sensitivity to chemical during vegetative growth
